Organism: Caenorhabditis elegans
Source: WormBase development annotations

Genes expressed at this stage (1):
- daf-9 (3-ketosteroid oxygenase;Cytochrome P450): WBPaper00005054

Life stage: post dauer stage Ce
The stage right after an animal recovered from dauer but has not started transformation to L4 larva yet.
Identifier: WBls:0000052
Parent terms: is a occurrent; is a C. elegans life stage occurring during larval stage; part of larva Ce
